Organism: Caenorhabditis elegans
Source: WormEnrichr library GO Molecular Function 2018
Set type: genes annotated to a Gene Ontology molecular function

Genes (29):
sax-1, msh-2, D2030.2, hsp-6, K07A3.3, mbk-2, dapk-1, F46F11.1, pgk-1, par-2, eat-6, cars-1, hsp-3, him-6, hsp-70, spas-1, zen-4, dyf-5, rtel-1, act-2, msh-6, stc-1, ced-7, hsp-4, hsp-1,
daf-2, abce-1, ced-4, F11F1.1

Set: ATP binding (GO:0005524)
